KMT2C (lysine methyltransferase 2C)
Homo sapiens, TransmiR v3, ChIP-seq

Level 1: binding at a predicted promoter (191):
hsa-mir-8082, hsa-mir-4746, hsa-mir-6853, hsa-mir-3198-2, hsa-mir-9-3, hsa-mir-5088, hsa-mir-4804, hsa-mir-3926-2, hsa-mir-6721, hsa-mir-6838, hsa-mir-8072, hsa-let-7a-1, hsa-mir-1252, hsa-mir-1302-3, hsa-mir-181d, hsa-mir-3151, hsa-mir-612, hsa-mir-548o, hsa-mir-6773, hsa-mir-181a-1, hsa-mir-4455, hsa-mir-640, hsa-mir-4668, hsa-mir-3180-2, hsa-mir-4660,
hsa-mir-181b-1, hsa-mir-30a, hsa-mir-339, hsa-mir-6796, hsa-mir-548ap, hsa-mir-5707, hsa-mir-4736, hsa-mir-4492, hsa-mir-33b, hsa-mir-3193, hsa-mir-181c, hsa-mir-3065, hsa-mir-3914-1, hsa-mir-661, hsa-mir-8086, hsa-mir-4256, hsa-mir-3122, hsa-mir-1200, hsa-mir-12119, hsa-mir-3657, hsa-mir-5684, hsa-mir-3664, hsa-mir-4737, hsa-mir-130a, hsa-mir-6833,
hsa-mir-548z, hsa-mir-4292, hsa-mir-9903, hsa-mir-6770-2, hsa-mir-6529, hsa-mir-4761, hsa-mir-6880, hsa-mir-1293, hsa-mir-3678, hsa-mir-27a, hsa-mir-11401, hsa-mir-4742, hsa-mir-6513, hsa-mir-4771-2, hsa-mir-3180-1, hsa-mir-12122, hsa-mir-4427, hsa-mir-5698, hsa-mir-6800, hsa-mir-27b, hsa-mir-4258, hsa-mir-4252, hsa-mir-4803, hsa-mir-6784, hsa-mir-12118,
hsa-mir-203b, hsa-mir-7845, hsa-mir-6872, hsa-mir-4328, hsa-mir-550b-2, hsa-mir-4640, hsa-mir-6810, hsa-mir-4530, hsa-mir-623, hsa-mir-23c, hsa-mir-23b, hsa-mir-12136, hsa-mir-6730, hsa-mir-659, hsa-mir-3921, hsa-mir-3909, hsa-mir-5572, hsa-mir-4767, hsa-mir-3124, hsa-mir-4712, hsa-mir-2467, hsa-mir-6775, hsa-mir-3688-2, hsa-mir-4441, hsa-mir-6825,
hsa-mir-5705, hsa-mir-3681, hsa-mir-3622b, hsa-mir-320b-1, hsa-mir-6731, hsa-mir-5087, hsa-mir-6798, hsa-mir-24-1, hsa-mir-1243, hsa-mir-595, hsa-mir-23a, hsa-mir-9851, hsa-mir-2278, hsa-mir-6737, hsa-mir-4513, hsa-mir-3919, hsa-mir-9902-2, hsa-mir-10392, hsa-mir-3622a, hsa-mir-10398, hsa-mir-4669, hsa-mir-6799, hsa-mir-6807, hsa-mir-12131, hsa-mir-6511a-2,
hsa-mir-639, hsa-mir-24-2, hsa-mir-1825, hsa-mir-636, hsa-mir-4768, hsa-mir-9902-1, hsa-mir-5188, hsa-mir-4999, hsa-mir-5093, hsa-mir-3180-3, hsa-mir-378h, hsa-mir-1302-10, hsa-mir-4526, hsa-mir-7976, hsa-mir-6886, hsa-mir-4472-2, hsa-let-7d, hsa-mir-3913-2, hsa-mir-3188, hsa-mir-6772, hsa-mir-6777, hsa-mir-4726, hsa-mir-6787, hsa-mir-3621, hsa-mir-6859-2,
hsa-mir-6081, hsa-mir-1284, hsa-mir-153-2, hsa-mir-9898, hsa-let-7f-1, hsa-mir-181a-2, hsa-mir-345, hsa-mir-582, hsa-mir-3145, hsa-mir-4465, hsa-mir-146b, hsa-mir-4429, hsa-mir-550b-1, hsa-mir-6073, hsa-mir-3691, hsa-mir-4699, hsa-mir-548v, hsa-mir-550a-2, hsa-mir-3150b, hsa-mir-3680-2, hsa-mir-1538, hsa-mir-3648-2, hsa-mir-3150a, hsa-mir-4440, hsa-mir-6842,
hsa-mir-5190, hsa-mir-3128, hsa-mir-4734, hsa-mir-212, hsa-mir-6835, hsa-mir-4505, hsa-mir-4674, hsa-mir-5694, hsa-mir-6829, hsa-mir-181b-2, hsa-mir-6076, hsa-mir-132, hsa-mir-10396a, hsa-mir-1271, hsa-mir-3936, hsa-mir-4708

Level 2: binding at a promoter supported by high-throughput data (240):
hsa-mir-7974, hsa-mir-6769a, hsa-mir-638, hsa-mir-3654, hsa-mir-5089, hsa-mir-4745, hsa-mir-5001, hsa-mir-125b-2, hsa-mir-4482, hsa-mir-3611, hsa-mir-1287, hsa-mir-3940, hsa-mir-4470, hsa-mir-4506, hsa-mir-4453, hsa-mir-4755, hsa-mir-937, hsa-mir-555, hsa-mir-6850, hsa-mir-5702, hsa-mir-4644, hsa-mir-98, hsa-mir-8077, hsa-mir-3162, hsa-mir-3146,
hsa-mir-1227, hsa-mir-6856, hsa-mir-143, hsa-mir-135b, hsa-let-7e, hsa-mir-6755, hsa-mir-4467, hsa-mir-301a, hsa-mir-3653, hsa-mir-1181, hsa-mir-1290, hsa-mir-3155a, hsa-mir-6789, hsa-mir-766, hsa-mir-7705, hsa-mir-3158-1, hsa-mir-5187, hsa-mir-1273d, hsa-mir-5047, hsa-mir-6827, hsa-mir-1266, hsa-mir-2355, hsa-mir-21, hsa-mir-4706, hsa-mir-629,
hsa-mir-1248, hsa-mir-190a, hsa-let-7c, hsa-mir-4259, hsa-mir-4673, hsa-mir-6802, hsa-mir-5585, hsa-mir-628, hsa-mir-6785, hsa-mir-641, hsa-mir-4435-2, hsa-mir-3680-1, hsa-mir-4695, hsa-mir-6793, hsa-mir-1343, hsa-mir-614, hsa-mir-6878, hsa-mir-6843, hsa-mir-125a, hsa-mir-5094, hsa-mir-4690, hsa-mir-203a, hsa-mir-6764, hsa-mir-4435-1, hsa-mir-28,
hsa-mir-3176, hsa-mir-7111, hsa-mir-1289-1, hsa-mir-4760, hsa-mir-3607, hsa-mir-3944, hsa-mir-6125, hsa-mir-6758, hsa-mir-1180, hsa-mir-3652, hsa-mir-3140, hsa-mir-4450, hsa-mir-210, hsa-mir-6873, hsa-mir-3130-2, hsa-mir-1909, hsa-mir-1278, hsa-mir-4723, hsa-mir-7106, hsa-mir-6776, hsa-mir-942, hsa-mir-4653, hsa-mir-4517, hsa-mir-6786, hsa-mir-1281,
hsa-mir-3064, hsa-mir-4646, hsa-mir-6859-3, hsa-mir-3165, hsa-mir-3177, hsa-mir-3656, hsa-mir-3136, hsa-mir-4789, hsa-mir-4738, hsa-mir-4642, hsa-mir-3115, hsa-mir-6760, hsa-mir-877, hsa-mir-548n, hsa-mir-2116, hsa-mir-548d-1, hsa-mir-940, hsa-mir-99a, hsa-mir-4438, hsa-mir-32, hsa-let-7i, hsa-mir-609, hsa-mir-4436b-1, hsa-mir-6508, hsa-mir-647,
hsa-mir-6511a-1, hsa-mir-30b, hsa-mir-6723, hsa-mir-30e, hsa-mir-148b, hsa-mir-6889, hsa-mir-4655, hsa-mir-578, hsa-mir-4728, hsa-mir-3192, hsa-mir-4802, hsa-mir-1294, hsa-mir-1914, hsa-mir-933, hsa-mir-648, hsa-mir-4748, hsa-mir-6516, hsa-mir-6733, hsa-mir-548aw, hsa-mir-1469, hsa-mir-4749, hsa-mir-5692b, hsa-mir-559, hsa-mir-6816, hsa-mir-3173,
hsa-mir-6892, hsa-mir-6770-1, hsa-mir-6780b, hsa-mir-4457, hsa-mir-1244-1, hsa-mir-15b, hsa-mir-554, hsa-mir-6844, hsa-mir-16-2, hsa-mir-5587, hsa-mir-6747, hsa-mir-589, hsa-mir-92b, hsa-mir-3677, hsa-mir-6857, hsa-mir-6847, hsa-mir-1282, hsa-mir-4727, hsa-mir-4800, hsa-mir-548al, hsa-mir-635, hsa-mir-1276, hsa-mir-4451, hsa-mir-1303, hsa-mir-769,
hsa-mir-6804, hsa-mir-6803, hsa-mir-761, hsa-mir-30d, hsa-mir-186, hsa-mir-4781, hsa-mir-99b, hsa-mir-6791, hsa-mir-6834, hsa-mir-4651, hsa-mir-95, hsa-mir-33a, hsa-mir-4479, hsa-mir-6751, hsa-mir-3939, hsa-mir-5697, hsa-mir-5000, hsa-mir-6743, hsa-mir-4793, hsa-mir-6819, hsa-mir-4452, hsa-mir-30c-1, hsa-mir-4485, hsa-mir-103a-1, hsa-mir-6832,
hsa-mir-6874, hsa-mir-5090, hsa-mir-7-1, hsa-mir-6801, hsa-mir-4730, hsa-mir-3922, hsa-mir-5706, hsa-mir-1236, hsa-mir-4489, hsa-mir-6759, hsa-mir-6797, hsa-mir-593, hsa-mir-320b-2, hsa-mir-4721, hsa-mir-4756, hsa-mir-6831, hsa-let-7f-2, hsa-mir-4448, hsa-mir-6806, hsa-mir-6769b, hsa-mir-3662, hsa-mir-613, hsa-mir-145, hsa-mir-1292, hsa-mir-3138,
hsa-mir-548ah, hsa-mir-4511, hsa-mir-6766, hsa-mir-658, hsa-mir-6770-3, hsa-mir-548e, hsa-mir-5009, hsa-mir-5581, hsa-mir-1255b-2, hsa-mir-4684, hsa-mir-6848, hsa-mir-4523, hsa-mir-3163, hsa-mir-454, hsa-mir-4750
